microRNA set: peptidyl-proline hydroxylation (GO:0019511)
Species: Homo sapiens
Database: miEAA, GO Annotations indirect mature

microRNAs (65):
hsa-miR-1275, hsa-miR-1281, hsa-miR-1304-3p, hsa-miR-1307-3p, hsa-miR-1343-3p, hsa-miR-147a, hsa-miR-155-5p, hsa-miR-1976, hsa-miR-203b-3p, hsa-miR-222-3p, hsa-miR-23a-5p, hsa-miR-23b-5p, hsa-miR-30a-5p, hsa-miR-34a-5p, hsa-miR-3613-3p, hsa-miR-3689d, hsa-miR-375-3p, hsa-miR-4260, hsa-miR-4279, hsa-miR-4284, hsa-miR-4455, hsa-miR-4485-5p, hsa-miR-450a-2-3p, hsa-miR-4525, hsa-miR-4638-5p,
hsa-miR-4665-5p, hsa-miR-4668-5p, hsa-miR-4722-3p, hsa-miR-4723-5p, hsa-miR-4772-3p, hsa-miR-5010-5p, hsa-miR-5197-3p, hsa-miR-5571-5p, hsa-miR-5572, hsa-miR-5698, hsa-miR-570-3p, hsa-miR-574-5p, hsa-miR-615-3p, hsa-miR-625-5p, hsa-miR-627-5p, hsa-miR-660-3p, hsa-miR-6727-3p, hsa-miR-6740-5p, hsa-miR-6741-3p, hsa-miR-6742-3p, hsa-miR-6747-3p, hsa-miR-6751-5p, hsa-miR-6783-3p, hsa-miR-6791-3p, hsa-miR-6803-5p,
hsa-miR-6818-5p, hsa-miR-6825-5p, hsa-miR-6829-3p, hsa-miR-6851-5p, hsa-miR-6852-5p, hsa-miR-6867-5p, hsa-miR-6870-5p, hsa-miR-6890-3p, hsa-miR-7106-5p, hsa-miR-7109-5p, hsa-miR-7111-5p, hsa-miR-765, hsa-miR-7854-3p, hsa-miR-891b, hsa-miR-939-3p
